# Hiv infection

Organism: Homo sapiens
Source: miEAA, MNDR precursor

microRNAs (398):
hsa-mir-1231, hsa-mir-520g, hsa-mir-488, hsa-mir-154, hsa-mir-30a, hsa-mir-205, hsa-mir-1275, hsa-mir-637, hsa-mir-323b, hsa-mir-451a, hsa-mir-297, hsa-mir-449b, hsa-mir-1915, hsa-mir-23a, hsa-mir-513b, hsa-mir-532, hsa-mir-125a, hsa-mir-640, hsa-mir-548c, hsa-mir-1260a, hsa-mir-1207, hsa-mir-136, hsa-mir-339, hsa-mir-1224, hsa-mir-1228,
hsa-mir-431, hsa-mir-500a, hsa-mir-663a, hsa-mir-370, hsa-mir-624, hsa-mir-145, hsa-mir-433, hsa-mir-3163, hsa-mir-614, hsa-mir-638, hsa-mir-378h, hsa-mir-133b, hsa-mir-520f, hsa-mir-302a, hsa-mir-601, hsa-mir-409, hsa-mir-33b, hsa-mir-126, hsa-mir-377, hsa-mir-18a, hsa-mir-539, hsa-mir-522, hsa-mir-188, hsa-mir-214, hsa-mir-657,
hsa-mir-365b, hsa-mir-1227, hsa-mir-186, hsa-mir-519c, hsa-mir-149, hsa-mir-1183, hsa-mir-494, hsa-mir-487b, hsa-let-7c, hsa-mir-1246, hsa-mir-497, hsa-mir-668, hsa-mir-2355, hsa-mir-1179, hsa-mir-544b, hsa-mir-1202, hsa-mir-659, hsa-mir-942, hsa-mir-27a, hsa-mir-451b, hsa-mir-197, hsa-mir-374a, hsa-mir-500b, hsa-mir-519e, hsa-mir-99a,
hsa-mir-1290, hsa-mir-489, hsa-mir-552, hsa-mir-96, hsa-mir-938, hsa-mir-338, hsa-mir-190a, hsa-mir-374b, hsa-mir-130a, hsa-mir-208a, hsa-mir-627, hsa-mir-301a, hsa-mir-300, hsa-mir-367, hsa-mir-518b, hsa-mir-384, hsa-mir-885, hsa-mir-383, hsa-mir-582, hsa-mir-302f, hsa-mir-4306, hsa-mir-301b, hsa-mir-1286, hsa-mir-422a, hsa-mir-517c,
hsa-mir-185, hsa-mir-584, hsa-mir-592, hsa-mir-29c, hsa-mir-615, hsa-mir-302b, hsa-mir-636, hsa-mir-590, hsa-mir-557, hsa-mir-1245b, hsa-mir-449c, hsa-mir-944, hsa-mir-1301, hsa-mir-195, hsa-mir-93, hsa-mir-455, hsa-mir-517a, hsa-mir-33a, hsa-mir-362, hsa-mir-1271, hsa-mir-935, hsa-mir-635, hsa-mir-505, hsa-mir-144, hsa-mir-510,
hsa-mir-485, hsa-mir-499b, hsa-mir-142, hsa-mir-508, hsa-mir-342, hsa-mir-147b, hsa-mir-1245a, hsa-mir-361, hsa-mir-31, hsa-mir-192, hsa-mir-3148, hsa-mir-570, hsa-mir-325, hsa-mir-198, hsa-mir-378g, hsa-mir-511, hsa-mir-208b, hsa-mir-378f, hsa-mir-518f, hsa-mir-143, hsa-mir-646, hsa-mir-373, hsa-let-7e, hsa-mir-20b, hsa-mir-298,
hsa-mir-26b, hsa-mir-758, hsa-mir-147a, hsa-mir-15a, hsa-mir-675, hsa-mir-523, hsa-mir-216b, hsa-mir-3151, hsa-mir-551a, hsa-mir-1247, hsa-mir-642b, hsa-mir-369, hsa-mir-1181, hsa-mir-1234, hsa-mir-378e, hsa-mir-371a, hsa-mir-874, hsa-mir-520d, hsa-mir-15b, hsa-mir-545, hsa-mir-1236, hsa-mir-1273c, hsa-mir-520a, hsa-mir-210, hsa-mir-933,
hsa-mir-127, hsa-mir-610, hsa-mir-107, hsa-mir-655, hsa-mir-490, hsa-mir-544a, hsa-mir-191, hsa-mir-183, hsa-mir-495, hsa-mir-564, hsa-mir-650, hsa-mir-760, hsa-mir-621, hsa-mir-603, hsa-mir-100, hsa-mir-628, hsa-mir-190b, hsa-mir-187, hsa-mir-602, hsa-mir-567, hsa-mir-346, hsa-mir-432, hsa-mir-376c, hsa-mir-98, hsa-mir-1305,
hsa-mir-520h, hsa-mir-572, hsa-mir-454, hsa-mir-4257, hsa-mir-571, hsa-mir-575, hsa-mir-658, hsa-mir-181c, hsa-mir-491, hsa-mir-574, hsa-mir-424, hsa-mir-411, hsa-mir-151b, hsa-mir-135b, hsa-mir-378b, hsa-mir-506, hsa-mir-224, hsa-mir-633, hsa-mir-3186, hsa-mir-302d, hsa-mir-593, hsa-mir-34b, hsa-mir-204, hsa-mir-591, hsa-mir-619,
hsa-mir-378a, hsa-mir-30e, hsa-mir-642a, hsa-mir-502, hsa-mir-617, hsa-mir-363, hsa-mir-662, hsa-mir-616, hsa-mir-17, hsa-mir-450b, hsa-mir-504, hsa-mir-372, hsa-mir-608, hsa-mir-519b, hsa-mir-2861, hsa-mir-212, hsa-mir-630, hsa-mir-302e, hsa-mir-599, hsa-mir-519d, hsa-mir-196b, hsa-mir-378i, hsa-mir-611, hsa-mir-320e, hsa-mir-23b,
hsa-mir-335, hsa-mir-569, hsa-mir-330, hsa-mir-34a, hsa-mir-598, hsa-mir-507, hsa-mir-20a, hsa-mir-375, hsa-mir-378c, hsa-mir-583, hsa-mir-1827, hsa-mir-331, hsa-mir-518e, hsa-let-7d, hsa-mir-425, hsa-mir-1266, hsa-mir-1249, hsa-mir-106b, hsa-mir-215, hsa-mir-503, hsa-mir-520e, hsa-mir-632, hsa-mir-10a, hsa-mir-22, hsa-mir-326,
hsa-mir-625, hsa-mir-595, hsa-mir-1293, hsa-mir-561, hsa-mir-708, hsa-mir-211, hsa-mir-744, hsa-mir-146b, hsa-mir-2110, hsa-let-7i, hsa-mir-671, hsa-mir-199b, hsa-mir-641, hsa-mir-328, hsa-mir-769, hsa-mir-30b, hsa-mir-148b, hsa-mir-381, hsa-mir-376b, hsa-mir-1287, hsa-mir-296, hsa-mir-95, hsa-mir-767, hsa-mir-612, hsa-mir-449a,
hsa-mir-493, hsa-mir-299, hsa-mir-337, hsa-mir-718, hsa-mir-1258, hsa-mir-181d, hsa-mir-193b, hsa-mir-765, hsa-mir-452, hsa-mir-526b, hsa-mir-19a, hsa-let-7g, hsa-mir-1297, hsa-mir-324, hsa-mir-27b, hsa-mir-483, hsa-mir-3196, hsa-mir-1256, hsa-mir-766, hsa-mir-622, hsa-mir-30d, hsa-mir-106a, hsa-mir-25, hsa-mir-660, hsa-mir-487a,
hsa-mir-484, hsa-mir-1296, hsa-mir-513c, hsa-mir-525, hsa-mir-661, hsa-mir-501, hsa-mir-922, hsa-mir-648, hsa-mir-527, hsa-mir-34c, hsa-mir-423, hsa-mir-498, hsa-let-7b, hsa-mir-410, hsa-mir-320a, hsa-mir-340, hsa-mir-202, hsa-mir-647, hsa-mir-520b, hsa-mir-1323, hsa-mir-134, hsa-mir-379, hsa-mir-492, hsa-mir-148a, hsa-mir-518c,
hsa-mir-32, hsa-mir-200a, hsa-mir-448, hsa-mir-10b, hsa-mir-140, hsa-mir-600, hsa-mir-524, hsa-mir-542, hsa-mir-216a, hsa-mir-1299, hsa-mir-18b, hsa-mir-652, hsa-mir-1229, hsa-mir-200b, hsa-mir-873, hsa-mir-499a, hsa-mir-605, hsa-mir-520c, hsa-mir-421, hsa-mir-1469, hsa-mir-577, hsa-mir-302c, hsa-mir-130b, hsa-mir-323a, hsa-mir-193a,
hsa-mir-151a, hsa-mir-663b, hsa-mir-1322, hsa-mir-3940, hsa-mir-92b, hsa-mir-1180, hsa-mir-139, hsa-mir-1303, hsa-mir-152, hsa-mir-711, hsa-mir-629, hsa-mir-429, hsa-mir-99b, hsa-mir-365a, hsa-mir-654, hsa-mir-596, hsa-mir-1909, hsa-mir-141, hsa-mir-548b, hsa-mir-1471, hsa-mir-200c, hsa-mir-589, hsa-mir-345
